AKAP8L (A-kinase anchoring protein 8 like)
Homo sapiens, ChEA3 tissue library, fibroblast

Content: genes co-expressed with the factor in samples of this tissue

Co-expressed genes (300):
GTPBP1, BRSK1, GOLGA2P7, GTF3C1, STRN4, SBF1, DTX3, FBXL19, KDM5C, CHD8, SCAMP5, ARVCF, DHX30, KIF1A, SUPT5H, CHD4, FAM171A2, LONP1, MTOR, FKBP8, AEN, NEURL4, LMTK3, PPFIA3, EEF2,
EHMT2, IRF2BP1, RNF40, TCF20, TMEM259, ADGRL1, SPTAN1, AP3D1, PODXL2, KRTAP5-2, CRY2, KIF5C, APBB1, BCR, DDX24, MAP3K10, BRSK2, MAPK8IP3, AMBRA1, EFNA3, DIPK1B, UBR5, IGFBP2, MAPK8IP1, TAOK2,
FAM131B, SLC22A17, DUSP8, SCAP, KIFC2, GAK, SNRNP70, MATR3, PITPNM1, ADGRB2, KDM5B, ATF4, ZFTRAF1, CYFIP2, NAP1L2, SUGP2, SMG5, DUSP26, CA11, SLC23A2, BAG6, BBC3, PLCG1, PCDHAC1, RRM2B,
OGDHL, ENHO, ZNF646, WRNIP1, DDB1, SEPTIN3, MAZ, GLYR1, USP19, FAM53B, STK11, SNN, ZNF609, BMF, NRSN1, PELP1, TTBK1, LDB1, CTB-50L17.10, ASPNAT, CLCN4, XPR1, ATP8A1, BCL2L1, PKN1,
DLG4, CELF1, MTCL3, CALM3, DDX17, LRRC4B, EIF4H, KLHDC3, ZNF282, MFN2, ASCL5, RABL6, UBC, CELSR3, PPM1L, RNF220, CDC34, DDX23, DCLK1, TMEM63B, ROBO1, GDI1, HERC1, ZSWIM8, RP5-1187M17.10,
ZNF316, BAHD1, DOCK3, DYNC1H1, SLAIN1, ITPR1, CTNNB1, ITM2A, TRAF4, KIF1B, EVI5L, REXO1, ACIN1, MTA2, CLASRP, RELL2, UBR4, SENP3, GRK2, LMTK2, KIDINS220, TLE1, PPP2R1A, LAPTM4B, SMCR8,
NBL1, SPTBN1, NUMA1, ATP6V0A1, FAM193B, ATXN7L3, KDM1A, ZNF787, KDM4B, DCAF8, MARK2, HNRNPL, GSR, AKAP17A, ZBTB7B, EWSR1, FAAH, NCDN, CLASP2, JPH3, CDS1, ZDHHC11B, GIGYF1, LRBA, YBX1,
DIDO1, PFKM, UPF1, COL25A1, SREBF2, KBTBD11, SCRT1, PUM1, PSD, MTA1, ZNF687, RRAGD, ARHGAP39, PIP4K2B, FOXK1, GBF1, SF3B1, FBXO21, RMND5A, HECTD4, SNPH, NSMF, ADD1, IP6K1, PRRC2B,
SPTBN2, BRD2, HLF, CRKL, DOT1L, DLX1, LEMD2, HLA-A, TRIM28, PSMD3, PPP1R37, REPIN1, PTPRS, DDX39B, MIB2, LLGL1, RAP1GAP, GBA2, ARFGAP1, NONO, SYMPK, FAT3, YTHDC1, KCNJ4, CCAR2,
PIK3R1, ADCY1, SNAP25, CLTC, HNRNPK, RIMBP2, TMEM132A, ZNF205, MED24, YWHAG, CLUH, PCSK1N, FBXO41, PIAS4, LSM14B, U2AF2, TRIM9, MADD, FOXO6, THRA, DGCR2, SLC8A3, ATP13A2, SMARCA4, H1-10,
USP20, ABHD8, FBXL21P, SMARCC2, CDK16, PPP1R9B, UBA1, CAND1, BRINP1, BIRC6, EXOC4, SFPQ, EIF4B, ILF3, RARB, CADM4, CTDP1, NELL2, ADAM22, KNDC1, POLRMT, SLC3A2, ZNF512B, CHD6, SF3B2,
DHX38, KRTAP5-1, TKT, DGKZ, CEP131, PEG10, AFDN, PIK3R2, AC012078.2, CEP85L, RBM15, PDXP, RALGDS, GET3, KLC2, ACO2, SPINDOC, PRRC2A, SNAP91, ZNF48, CHST11, KIAA0319L, SCRIB, VPS18, SH3GLB2
